thrombotic thrombocytopenic purpura
Rattus norvegicus, Rat Genome Database disease ontology annotations

An acquired, congenital, or familial disorder caused by PLATELET AGGREGATION with THROMBOSIS in terminal arterioles and capillaries. Clinical features include THROMBOCYTOPENIA; HEMOLYTIC ANEMIA; AZOTEMIA; FEVER; and thrombotic microangiopathy. The classical form also includes neurological symptoms and end-organ damage, such as RENAL FAILURE.

Identifier: DOID:10772
Synonyms: congenital microangiopathic hemolytic anemia; congenital thrombotic thrombocytopenic purpura; deficiency of Upshaw factor; familial thrombotic microangiopathy; Familial Thrombotic Thrombocytopenia Purpura; Familial Thrombotic Thrombocytopenic Purpura
Parent terms: is a thrombophilia; is a Thrombocytopenic Purpura
Child terms with annotated genes: Thrombotic Thrombocytopenic Purpura, Acquired (2)
Evidence codes: IMP mutant phenotype; ISO sequence orthology

Genes annotated directly (12):
- Adamts13 (ADAM metallopeptidase with thrombospondin type 1 motif, 13): IMP PMID:41915891; ISO from OMIM; ISO from ClinVar PMID:11586351; 5 more
- Adamts13<em1Soar>: IMP PMID:41915891
- Ap4m1 (adaptor related protein complex 4 subunit mu 1): ISO from ClinVar PMID:24700674
- Cd36 (CD36 molecule): ISO PMID:7529543
- Cd46 (CD46 molecule): ISO from ClinVar PMID:25741868
- Cfi (complement factor I): ISO from ClinVar PMID:25741868
- F3 (coagulation factor III, tissue factor): ISO from CTD PMID:7740478
- Pkd1 (polycystin 1, transient receptor potential channel interacting): ISO from ClinVar PMID:25741868
- Proc (protein C, inactivator of coagulation factors Va and VIIIa): ISO PMID:10936861
- RT1-Bb (RT1 class II, locus Bb): ISO PMID:19922436
- Tfpi (tissue factor pathway inhibitor): ISO from CTD PMID:7740478 | treatment, ISO PMID:7740478
- Thbd (thrombomodulin): ISO from CTD PMID:7740478

Further genes annotated to more specific terms (1):
Vwf
